# Cholesteatoma

Organism: Homo sapiens
Source: miEAA, miRWalk Diseases mature

microRNAs (1):
hsa-miR-21-5p
